Organism: Mus musculus
Source: singleCellBase
Tissue: Muller glia

Markers, PMID 31383796 (1):
Gfap

Markers, PMID 33004674 (3):
Pax2 Pdgfra S100b

Cell type: Astrocytes, Muller glia
Papers: MicroRNAs miR-25, let-7 and miR-124 regulate the neurogenic potential of Mu_ ller glia in Mouse | Gene regulatory networks controlling vertebrate retinal regeneration
